Organism: Caenorhabditis elegans
Source: WormEnrichr library Coexpression Predicted GO Biological Process 2018
Set type: genes predicted for the term from their co-expression with genes already linked to it

Genes (200):
dpy-28, prg-1, mcm-7, vab-1, F26F2.7, mel-28, lin-36, lin-5, let-526, spdl-1, T19H12.2, cyh-1, fcho-1, icp-1, cmtr-1, prp-8, phf-10, pisy-1, mrp-7, lin-38, hcp-1, npp-21, szy-20, npp-3, set-2,
glp-1, zyg-8, kin-4, K12D12.5, trr-1, cdk-12, jmjd-2, spat-3, ntl-3, pup-2, smgl-2, unc-34, unc-71, mrp-4, gld-4, arid-1, him-1, ints-1, cbp-1, wago-4, snrp-200, chk-2, capg-1, ubr-5, lin-13,
npp-10, nos-3, gla-3, par-2, glo-2, ifet-1, par-4, mcd-1, zyg-9, cdt-2, fzr-1, pcf-11, wee-1.3, hcp-6, ergo-1, set-26, taf-2, imb-3, pole-1, par-3, xpc-1, cdk-2, zyg-12, ulp-2, mep-1,
sumv-2, dna-2, srgp-1, isw-1, klp-18, set-9, vps-50, thoc-1, cept-2, nmy-2, ccr-4, snf-6, dog-1, npp-7, rga-4, spr-5, vps-15, nhl-2, spt-5, rga-3, ani-1, ced-9, scc-3, hecd-1, hmg-12,
cye-1, sur-2, ect-2, ssl-1, cyk-4, pqe-1, nos-1, C01F1.6, cin-4, ntl-9, set-16, cul-3, sftb-1, wve-1, cgh-1, scc-1, uba-2, mat-1, pigw-1, atm-1, tbc-20, scc-2, mtm-3, gpa-16, rpn-2,
unc-40, ced-3, plx-1, lem-2, vbh-1, lin-41, wnk-1, pig-1, luc-7L3, mys-2, rpn-1, mrck-1, gld-1, let-99, hcp-3, tam-1, let-765, let-418, gap-3, sep-1, gex-3, swsn-1, imb-2, klp-19, let-711,
ama-1, efa-6, sam-10, npp-9, mdt-17, rsa-2, ccar-1, plk-1, npp-8, cand-1, top-2, lem-4, aspm-1, sut-2, pold-1, lex-1, rnp-8, M04F3.5, eel-1, pbrm-1, pfs-2, taf-6.2, apc-17, npp-6, cpar-1,
hcp-2, hcp-4, taf-1, rha-1, gfat-1, hda-1, npp-14, sinh-1, egg-4, egl-27, mex-1, hmp-2, tlk-1, smc-4, egg-5, src-1, dhhc-8, emb-5, math-33, cdc-25.2, spd-1, xpo-1, hrde-1, lat-1, Y57A10A.31

Set: astral microtubule organization (GO:0030953)
